# positive regulation of transcription from RNA polymerase II promoter by galactose

Organism: Saccharomyces cerevisiae S288C
Source: Gene Ontology annotations
Aspect: biological process
Evidence codes: IMP mutant phenotype; NAS non-traceable author statement

Any process involving galactose that activates or increases the rate of transcription from an RNA polymerase II promoter.

Genes annotated directly (3):
- GAL1 (galactokinase): involved in, NAS PMID:1317007
- GAL3 (transcriptional regulator GAL3): involved in, IMP PMID:9111326
- GAL80 (transcription regulator GAL80): involved in, NAS PMID:1317007; IMP PMID:9111326

Complexes and other annotated entities (2):
- GAL3-GAL80 transcription regulation complex: involved in, IMP PMID:9111326
- GAL1-GAL80 transcription regulation complex: involved in, NAS PMID:1317007

Identifier: GO:0000435
Synonyms: up regulation of transcription from RNA polymerase II promoter by galactose; up-regulation of transcription from RNA polymerase II promoter by galactose; upregulation of transcription from RNA polymerase II promoter by galactose
Parent terms: is a positive regulation of transcription by galactose; is a regulation of transcription from RNA polymerase II promoter by galactose; is a carbon catabolite activation of transcription from RNA polymerase II promoter
